Gene set: RNA polymerase II transcription cofactor activity (GO:0001104)
Species: Caenorhabditis elegans
Database: WormEnrichr library Coexpression Predicted GO Molecular Function 2018
Set type: genes predicted for the term from their co-expression with genes already linked to it

Genes (43):
- inx-3 (Innexin-3)
- ced-9 (Apoptosis regulator ced-9)
- sup-17 (Disintegrin and metalloproteinase domain-containing protein 10 homolog)
- mes-4 (Histone-lysine N-methyltransferase mes-4)
- cht-1 (putative endochitinase)
- tba-1 (Tubulin alpha chain)
- htz-1 (Histone H2A.V)
- cdc-14 (Tyrosine-protein phosphatase cdc-14)
- phf-10 (PHD finger protein 10;PHD-type domain-containing protein)
- jmjd-2 (Lysine-specific demethylase 4)
- hlh-2 (Helix-loop-helix protein hlh-2)
- cec-4 (Chromo domain-containing protein cec-4)
- ska-1 (SKA complex subunit 1)
- lin-35 (Retinoblastoma-like protein homolog lin-35)
- cbp-1 (Protein cbp-1)
- wnk-1 (Serine/threonine-protein kinase WNK)
- let-418 (Protein let-418)
- dpff-1 (Zinc finger protein dpff-1)
- dscc-1 (Sister chromatid cohesion protein DCC1)
- pola-1 (DNA polymerase)
- swsn-2.2 (SWI/SNF chromatin-remodeling accessory subunit 2)
- cam-1 (Tyrosine-protein kinase receptor cam-1)
- lin-54 (CRC domain-containing protein;Protein lin-54)
- ergo-1 (Piwi domain-containing protein;Piwi-like protein ergo-1)
- swan-1 (WD_REPEATS_REGION domain-containing protein)
- pbrm-1 (Bromo domain-containing protein;HMG box domain-containing protein)
- icp-1 (Inner centromere protein ARK-binding domain-containing protein)
- mcm-10 (Protein MCM10 homolog)
- zen-4 (Kinesin-like protein)
- ced-4 (Cell death protein 4)
- asd-1 (RRM domain-containing protein)
- rbr-2 (Lysine-specific demethylase rbr-2)
- rfc-3 (Replication factor C subunit 3)
- ssup-72 (RNA polymerase II subunit A C-terminal domain phosphatase ssup-72)
- scc-1 (Sister chromatid cohesion protein 1)
- ani-1 (Anillin-like protein 1)
- lex-1 (Tat-binding homolog 7)
- pig-1 (Maternal embryonic leucine zipper kinase)
- nrde-3 (Nuclear RNAi defective-3 protein)
- cdl-1 (Histone RNA hairpin-binding protein)
- dsh-2 (DiSHevelled related)
- cyk-4 (Rac GTPase-activating protein 1)
- lin-53 (putative histone-binding protein lin-53)
